# NONMMUG013006

Organism: Mus musculus
Source: miEAA, NPInter mature

microRNAs (48):
mmu-miR-103-3p mmu-miR-107-3p mmu-miR-1224-5p mmu-miR-127-3p mmu-miR-128-3p mmu-miR-129-2-3p mmu-miR-141-3p mmu-miR-143-3p mmu-miR-149-5p mmu-miR-151-3p mmu-miR-18a-5p mmu-miR-18b-5p mmu-miR-192-5p mmu-miR-1962 mmu-miR-200a-3p mmu-miR-204-5p mmu-miR-211-5p mmu-miR-215-5p mmu-miR-216a-5p mmu-miR-216b-5p mmu-miR-22-3p mmu-miR-28a-5p mmu-miR-290a-5p mmu-miR-292a-5p mmu-miR-293-5p
mmu-miR-299a-5p mmu-miR-3064-5p mmu-miR-3085-3p mmu-miR-324-5p mmu-miR-339-5p mmu-miR-370-3p mmu-miR-423-3p mmu-miR-485-5p mmu-miR-490-3p mmu-miR-6367 mmu-miR-6370 mmu-miR-6539 mmu-miR-665-3p mmu-miR-682 mmu-miR-6921-5p mmu-miR-7003-5p mmu-miR-708-5p mmu-miR-7220-3p mmu-miR-744-5p mmu-miR-7670-3p mmu-miR-877-5p mmu-miR-99a-5p mmu-miR-99b-5p
